RCBTB1 (Homo sapiens): relations recorded in curated interaction databases

RCBTB1 interacts with ANKRD40 (IntAct/BioGRID) [PMID 26186194, 28514442, 33961781]; APP (BioGRID) [PMID 21832049]; ARIH1 (BioGRID) [PMID 27565346]; COPS5 (IntAct/BioGRID) [PMID 21145461]; CUL1 (IntAct/BioGRID) [PMID 21145461]; CUL2 (IntAct/BioGRID) [PMID 21145461]; CUL3 (IntAct/BioGRID) [PMID 19256485, 21145461, 34878901, 35563538]; CUL5 (IntAct/BioGRID) [PMID 21145461]; DSCAM (IntAct) [PMID 35914814]; FOXR2 (IntAct/BioGRID) [PMID 25609649]; GABARAP (IntAct) [PMID 20562859]; GABARAPL1 (IntAct) [PMID 20562859]; GABARAPL2 (IntAct) [PMID 20562859]; HELZ (BioGRID) [PMID 26186194]; HERC3 (BioGRID) [PMID 26186194]; HSP90AA1 (BioGRID) [PMID 22939624]; HSP90AB1 (IntAct) [PMID 22939624]; MAP1LC3A (IntAct) [PMID 20562859]; MAP1LC3B (IntAct) [PMID 20562859]; NUDCD1 (IntAct) [PMID 29021621]; NUDCD2 (BioGRID) [PMID 33961781]; PRKN (IntAct) [PMID 32814053]; PTBP3 (IntAct) [PMID 22575643]; RAF1 (IntAct) [PMID 37045861]; RCBTB2 (IntAct/BioGRID) [PMID 28514442, 33961781].
RCBTB1 interacts with S100A4 (BioGRID) [PMID 33961781]; TBX5 (BioGRID) [PMID 35182466]; TOMM22 (BioGRID) [PMID 31536960]; UBE2E3 (BioGRID) [PMID 19256485]; VDAC2 (BioGRID) [PMID 31536960]; ZBTB18 (IntAct) [PMID 35800763].